# GATA5 (GATA binding protein 5)

Organism: Homo sapiens
Source: ChEA3 tissue library, muscle
Content: genes co-expressed with the factor in samples of this tissue

Co-expressed genes (299):
DOK4, SMAD6, NKX2-5, NKX2-6, KNDC1, WFIKKN1, PTH1R, PLPPR3, IRX4, DIPK1B, RADIL, BMP2, GATA4, GJA3, CDH3, ZSCAN1, OBSL1, FBN2, REEP6, TRPC3, MGAT3, TAFA4, BAMBI, C1QTNF4, SPSB4,
MACROH2A2, HCN4, FGFR3, ATP1A1, EZR, LRRN4, FAM201B, EXTL3, FOXH1, PDK1, ARTN, TLE6, PNMA3, SALL2, ZNF467, NINL, LRFN1, PCYT1B, ZMYM3, IRX1, CCDC183, WDR86, HOXB1, MYCN, PRKCZ,
EPOR, RTN4RL1, ADGRB2, MCRIP2P1, PPP1R26, SLC30A3, CLCNKA, QPRT, LIX1, TGIF2, CREM, ID4, ISYNA1, ISOC1, COL18A1, KLHL14, EPHB3, IRX2, GAL3ST3, LPAR2, JPH3, ELFN1, TRIM24, IGSF3, HIC2,
DOC2GP, CLCNKB, EPHA8, CRB2, SREBF2, VCAM1, MIR1915HG, DNAJC6, RIMS3, LRRTM1, RP11-578F21.10, HAPLN4, ARHGAP42, SOX12, MDK, GCK, EFNB3, PPP1R13B, KCNJ5, ARID3B, BIK, BEX4, COL2A1, PCDHAC2, EMILIN2,
MEX3A, TMEFF1, AKAP8L, MYRF, ANKRD63, BMP7, ZSCAN18, VANGL2, RCOR2, FAM222A, TBX20, TMEM185A, PTPRD, SMO, CERS4, PFKP, ARID3A, MYH6, KIF26B, PKP2, VSTM2L, PDE6B, CGNL1, NAA40, APOE,
SPINT2, SORCS1, SHROOM2, GATA6, CASKIN1, DSP, SORCS3, RP11-561C5.4, NISCH, OGDHL, ZNF48, MAGEF1, UNCX, F11R, GGT3P, COQ8B, PLD3, NLGN3, TRH, GGT2P, CPSF1, NSUN7, MMP15, TMEM125, DHRS13,
CYFIP2, ERBB2, FIGNL2, FAM131C, PPP2R1A, AMHR2, TMC6, DDR1, LLGL2, TM7SF2, NPY5R, CLDN6, COL4A6, TMEM235, NIPSNAP1, CHD4, PCDHAC1, ADGRL1, IGF2BP1, SMIM10L2A, FBH1, WNT2, GOLGA2P7, HAND2, LINGO1,
PLEKHG4B, PCDHB15, DLG3, MAPK4, USP11, IRF2BPL, WDR6, CLDN19, TMEM200C, CACFD1, RHOT2, CENPVL1, RP11-141O19.1, CPXM1, CCNJL, ZCCHC3, CDC42BPG, MSX2, USH1G, EFNA1, KEL, LMNTD2, CTTNBP2, COL22A1, MAGED2,
CENPVL3, JUP, AMT, HK1, NRTN, PTH2, EHMT2, LSR, KDM4B, TBX10, SIX5, TSEN54, CAMSAP3, ZNF219, SHC2, CPS1, RBPMS2, FGF18, FUT5, AKIRIN1, KRT8, ZNRF3, NPFFR2, PAK4, CYTH2,
CDH2, CACNB2, SACK1H, STK26, EPB41L3, AL034550.1, KDM5B, FGF10, KLHDC8B, KDM1A, ASIC4, CTPS2, CXXC4, MACROH2A1, BCL9, PI4KAP2, APBB1, SLC22A17, GPR143, NME4, SSC4D, ETV1, KIF26A, H1-10, SC5D,
SMIM1, HAND1, PCDHA2, SINHCAF, PGAM1, DACT1, KCNMB4, PAQR6, TRIM28, ATXN7L3B, PCDH7, BRINP2, DCAF7, MAPKBP1, BMP5, LAPTM4B, SDK2, KCNH2, DPP3P2, SNRPN, FRMD4B, ISL1, UNC5C, ODAM, RASSF7,
TMEM163, ATP1B2, RPS6KA1, RNF44, AFDN, WNT11, ENTPD4, KMT5C, KCNIP4, CBX2, RND2, MARCKSL1, PRDM16, SLC26A11, PBX2, ITM2C, LRRC4B, SSPOP, RRP7BP, PHF21B, BRAT1, TDRP, RASL11B, MKRN1
